# regulation of T cell apoptotic process

Organism: Homo sapiens
Source: miEAA, miRPathDB GO Biological process mature

microRNAs (3):
hsa-miR-138-5p, hsa-miR-18a-5p, hsa-miR-214-3p
